# ecdysone receptor-mediated signaling pathway (GO:0035076)

Organism: Drosophila melanogaster
Source: FlyEnrichr library GO Biological Process 2018
Set type: genes annotated to a Gene Ontology biological process

Genes (11):
- csul (capsuleen)
- DENR (Density regulated protein)
- TP53INP (Tumor protein p53 inducible nuclear protein)
- E(bx) (Enhancer of bithorax)
- EcR (Ecdysone receptor)
- G9a (G9a)
- Iswi (Imitation SWI)
- Lpt (Lost PHDs of trr)
- Nurf-38 (Nucleosome remodeling factor - 38kD)
- pzg (putzig)
- Set2 (SET domain containing 2)
